Transcription factor: CDKN1B (cyclin dependent kinase inhibitor 1B) (part 2 of 4)
Species: Homo sapiens
Database: TFLink, small- and large-scale evidence

Targets, continued:
PRTG, LIMK2, UBE2L3, KHDRBS2, GALNT12, EIF2S2, LMAN1L, RAB21, KTN1, TXNDC11, FBN1, DDO, ZNF561, TOR1A, SLU7, CRYBA2, ZBTB7A, SLC25A20, LRCH4, POLR3C, EYA3, TMEM237, RAE1, BCAP29, MBTPS2,
COX6B1, HNRNPUL1, CHCHD6, SLC6A4, TMEM144, COQ2, CDKL1, PLA2G4B, FER, SIGIRR, NADK2, CCDC9, RREB1, ANP32A, CCDC66, FNDC3A, PYROXD2, GNG11, RAB33B, ATP6V0B, LYPLA1, GSDMA, STRAP, SLC39A11, LYST,
NDUFA13, PRPF3, FSIP1, FAT4, RGS14, KCNN3, AMOTL1, GALK1, INTS11, NPC2, TMC7, ZNF438, ZNF493, GGT1, PPP3CC, CACNA1G, FBL, SZRD1, TTLL9, ATP1B3, SNRNP25, KDM3A, CELSR3, RYK, WBP1,
ELOVL6, PPP6R2, TIFA, ANXA2R, LOXL4, MAN2B2, F2R, EIF4H, BTF3, NCDN, GPR85, RUFY2, CYB561D2, CALCOCO2, PPP1R37, GPR17, SNX8, WFDC12, BAIAP2L2, DTNA, DPY19L1, SNX5, DYNC1H1, PTP4A2, FTH1,
PLLP, CSTB, FNIP1, ZNF658, GLI3, ELF4, MRPL44, YIPF6, LINS1, PSMB4, GNA13, ATF4, VPS9D1, DHX40, PITPNA, IFTAP, SUCLA2, DDAH2, PON3, GGA1, RPL18A, ZNF319, PAIP1, CCN1, XXYLT1,
SP110, IQCC, MKLN1, PRR15, NCBP3, MARCHF8, SRPK1, ZNF362, TEF, ZC3H12C, PCDHGA11, NME9, CEP20, LAMC1, ZCCHC4, TRMT1L, LINC02693, VPS50, CHRNA1, LYRM4, ATIC, PSMA2, RTN4IP1, SGO2, SUOX,
SEC24C, CD151, GFOD2, RIBC2, SAXO6, FYN, NUP98, GRIK4, RNF26, NMRK1, ACER3, CENPQ, PHTF1, SPATS2L, COX6B2, CCDC124, PGR, PWP2, CSMD3, HK1, SMIM15, MTX2, RPS25, SH2B2, SIVA1,
ANKRA2, MARCHF7, NAIF1, SETD9, CYB561, SPECC1L, GPD2, PGM3, ZNF839, KYAT1, PEX11B, SENP5, ACOT8, BARX2, PAQR4, SNX16, CHMP4A, RPP30, CDC45, ZNF74, AHSA1, PSAT1, METAP1D, C1RL, POMGNT1,
TFB1M, AGL, UBA2, PPM1L, NRG2, PSMC4, JADE2, SLC25A45, IL1B, RNF123, EIF4B, SLC25A10, MBNL3, RND3, DCBLD1, DOCK6, RDM1, CD63, GPC5, ATRN, ZBTB41, DAO, ZNF821, BIRC6, PPP2R3B,
RSBN1, C10orf143, ATXN1, ZNF7, MIEF2, VPS25, FTCDNL1, SETD1B, ERBB2, EEA1, ASPSCR1, ATG13, POLR3F, PRICKLE3, RBM26, PCK1, LBR, CGAS, CEP131, KATNBL1, MTA1, TRAV8-4, CIAO1, CACYBP, ZNF524,
PLAGL2, DNAJC25, SYPL1, MSANTD3, ING5, PHACTR4, EPHB3, CKS1B, CCNT1, SLC11A1, ANGEL1, SEC13, NENF, KDM2B, GCHFR, MEMO1, LAMB4, SUDS3, FAM25A, NKIRAS2, HRCT1, TUBB2A, KCTD13, LXN, UBA7,
SNCAIP, TIGD3, GSK3A, GPHRA, NECAB2, PARK7, TRIM2, EVPLL, CYP46A1, HNRNPA3, SCRN1, IQCK, MEPCE, CD24, DCP1A, ELP6, ZZEF1, CEP44, GTPBP8, TENT5B, KRT78, PTBP2, SUPT16H, RAB4B, ISCA2,
PUM1, STEAP2, VEGFC, FLVCR2, DEDD2, TTC14, ST6GALNAC3, KLHL13, PDIA6, TNNC2, TMCO4, NDUFA6, AURKAIP1, MEX3D, CYP2W1, C14orf119, MIER2, PRICKLE4, FKBP2, C6orf52, UQCC3, RPL39, DNAAF2, IL11RA, KLHL28,
BTN2A1, ARHGAP22, PRAG1, RASIP1, HNRNPL, POLQ, SRP72, MAU2, PSMB2, CHID1, ZBTB11, RNF19A, DYM, COX11, PSPN, DORIP1, NMD3, ESD, CAPRIN1, TMEM102, MBD2, CCL26, PGAP4, RAD9A, TAF9,
UFSP1, ANAPC1, RWDD2B, MLH3, FBXO30, TMEM43, KCNK2, UBE2V1, CBX3, FAM91A1, ITGA9, PFKFB3, MIPOL1, B4GALT3, CHD2, PLD5, AMN1, SLC66A1, MROH5, ADM, UTP3, BNIP3, CPT1B, SARNP, SECISBP2L,
LIPA, HTR3A, DNMT1, C5orf63, MEA1, PCID2, C12orf42, BCAS4, TMA7, CDK5RAP3, SERTAD3, AMN, FST, PHKB, PRP4K, SH3GL1, MRPL13, TRAF4, RPS3A, KCTD5, NUP62, RFXAP, HSD17B14, ARID3B, TMIGD3,
DHDH, CCDC88C, DAB2IP, CDR2, GOT2, KRT24, CKAP2, DLX3, EIF1B, CREB3, RPS23, KITLG, TYMS, PPP1CC, ZNF516, ZW10, CCDC28A, RDH5, AIRIM, SHISAL1, RPL35A, COMMD9, NT5C1A, MAPRE3, DHRS4,
RPF2, TAF1B, GUK1, HSPH1, COL27A1, PSMD12, PI4K2B, EIF5, HVCN1, NEDD9, CLIC1, ALDH3B2, NHEJ1, SYNGR4, RP9, LINGO1, TMCC1, SELPLG, SMCHD1, GTF2F2, DENND5A, RRAGB, DPYSL2, BBS1, MRPL34,
DACT1, PRXL2B, PHF10, NCOR1, PSG4, EEF1G, CRABP2, ARHGEF2, THNSL1, TMEM50B, TSPAN17, ZGRF1, NDUFS5, ZNF688, TUT1, ARFGEF1, GCDH, ZNF558, LDB1, ZNF90, MCIDAS, GLCCI1, PAPSS2, CADPS2, SMARCAL1,
DBP, HDAC5, SOX2, MLX, GK, TTC5, TMEM65, FGFR1, RPRD1A, AKAP11, TC2N, VAV2, SMURF1, CEPT1, GFAP, RRP9, TLR4, KDM3B, PACRGL, CA11, SPTAN1, CIMAP1B, KCNC4, POP1, ZNF605,
PELI2, PTAFR, DSN1, IMMT, LEPROT, UBE2C, SLC39A14, HELB, FBRS, PGBD3, RAD17, TMEM161A, ZDHHC16, FDX1, TMSB10, SPICE1, TJP2, PPP1R3F, HOMER3, TUT4, CHMP3, NHS, ESCO2, FERMT3, PLEKHF1,
PLEKHA5, NASP, GEMIN5, NDUFB4, LMBRD2, TMEM123, H2AC12, RCOR1, ARMCX5, GAS7, TMC6, COASY, ZNF337, NR2C1, WDR38, TPGS1, RPS6, PSMD8, GLRB, CYP26B1, PDE9A, PHF1, ANKRD13D, RMND1, CASP9,
AGPAT4, ZBTB25, FIGN, HPCA, MANEA, DMXL1, CERK, CMC4, NARS1, PPHLN1, IP6K2, NUTM1, B3GALT4, SRGAP2, NUFIP1, ASH1L, METTL23, CLDN25, EPHA2, VDAC1, AP2S1, DSCAML1, ZNF165, ZNF394, PIKFYVE,
GLRX, ZNF286A, MCM2, RPS11, ZMPSTE24, ZKSCAN5, VAV3, TMCO2, CENPL, DCTN4, METTL22, TYW1, FAM161B, DCUN1D5, JPH3, KPNA6, PALS2, APOBEC3D, WIPF1, MMACHC, CDK16, GAL3ST1, SDC2, GPR157, ATP6V1G2,
RIMS2, CTDNEP1, CD276, PPP4R1, TRAPPC5, RFX6, UBA5, FNBP1, ZFP62, TPSD1, SLC66A2, TMEM231, PRPF18, PRMT7, PFKM, KSR1, VMA21, TGFB1I1, MCCC1, SIRAL1, FANCA, SHROOM2, CRYL1, VCF2, TLCD3B,
GPRC5C, RC3H1, ADAMTSL3, CFAP418, PDXK, ASIC1, SNRNP27, UTP6, GSTM2, C2CD4A, FLOT2, PRKAG3, FXR1, CTNND1, SLC37A2, SH3BP5, TALDO1, PHYKPL, TACO1, EZH1, TNFRSF10C, NAMPT, ACSS1, POLR2J3, ZNF575,
PRMT3, SSRP1, EDC4, SLC19A2, SPAST, SNX30, TMEM45A, ANKRD42, MCM7, U2SURP, EAF2, SMARCE1, PTGS2, DLG1, RELCH, SUPV3L1, ZNF10, SPRYD7, ACADM, SOX15, POLR3G, TTC29, TEKT3, STAU2, RUNX1T1,
GP9, VASP, RAD18, LRRC23, CIAO2A, ANKRD20A3P, SLC71A3P, SCN9A, RASGEF1C, HIVEP2, VAPA, SMIM30, UNC79, NOLC1, PAM16, MRPL48, JAK2, PAK2, SEM1, FBXO33, DRG2, HACD3, MSX2, TEAD1, CDH12,
ZNF486, SLC29A2, SUGP2, IRAK1BP1, KPTN, THRAP3, DRC9, VAV1, TXN2, KIFC1, MAPK14, SNRPE, ADAMTSL1, UTRN, NUP155, RAB18, SEMA4F, PAFAH1B3, ZNF541, ZNF665, NEK2, TSPAN33, CCNT2, ST6GAL1, GTF3C5,
TMEM135, MIDN, TESMIN, PSCA, PTBP1, REEP6, AP4M1, RFTN1, SFR1, SAMD12, PGBD4, AMH, CBY1, POGLUT2, KCTD21, NRDC, MSI2, TRIP6, C19orf73, ZWINT, SULF2, RETREG1, STK24, TMEM106C, TBKBP1,
ZNF207, GPS1, TMEM63B, LRRC75B, CASP2, RAD23B, ZNF571, ANP32B, CACUL1, LEKR1, DCC, SRM, SS18L1, KLHL3, CDC123, AGO2, RIPOR1, NIPA2, ATR, POLR3A, COG3, UMPS, ZNF782, SOCS5, ANKRD62,
SEC24D, FBXL17, ARAP1, MISP3, GTF2H2C, TRIM28, TSPOAP1, ACAA1, FKBP4, HLCS, LAT2, PPARA, ZNF148, SRFBP1, SYNPO, CDK2AP1, CCDC150, GNAT1, SLC25A24, RELL2, WDR83, ZNF75D, PSME1, REXO2, UNK,
MKKS, ITGB3, ZNF136, HSH2D, RSRP1, NT5C3A, KCNJ5-AS1, BRMS1, NOTCH1, EGR1, TOMM40L, MAP4K3, AP4E1, ACTR3, ETV2, CFAP206, CIPC, INO80C, ZNF808, EGR2, SEPHS1, IL31RA, ZSCAN29, GANAB, PNPLA7,
NECAP2, RNASEH1, LARGE1, EMP1, TLCD4, MPP1, CRKL, MPV17, SOD2, IGSF9, ZNF17, KCNJ11, BFAR, NDUFB1, TOR3A, ADAM9, NHP2, ACTA2, ADAMTS17, DUSP23, CLCF1, AKIP1, CDC42BPB, TM9SF3, TOMM22,
ATP6V1G1, OSGEPL1, TMEM18, TPCN1, SGMS2, BICRAL, SRGAP2C, NAA10, ARB2A, INTU, MYDGF, CNBP, IPO11, IRF6, CD58, CHFR, CITED4, AK3, MAT2B, URB1, ADAP2, COP1, LRRC27, ACSS3, XKR6,
SLC39A9, PTGIR, RAPGEF1, PPDPFL, SLC26A4, MAPKAPK5, HGSNAT, ZKSCAN1, OARD1, RASSF9, MIS18A, UBXN2B, FZD1, FAHD2A, SPRYD4, SLC35E1, RBBP9, PARPBP, GALNT9, TLL2, ZNF28, SRPRB, MDFIC, PYCR2, CREBZF,
AAR2, PROB1, ATN1, PLSCR1, ALDH5A1, CLPB, PSMA5, SEMA3C, RFPL2, DNAJB14, MCM10, PLEC, MOSPD1, VMAC, CEMP1, TDP1, TMEM200B, FAM171B, COG6, RPP14, TMEM154, ARID1B, PNPLA1, SDR39U1, OLA1,
RBM4, TNFAIP8, FAM133B, INHBE, FZD7, CXADR, TIGD7, WDR12, AGER, SMARCD2, ZSWIM3, ACOX2, DNAI7, ZYG11B, ABHD17B, CERS5, SPPL2A, SLC71A2, MPHOSPH8, ZMYND11, C3, EPPK1, MELK, RNPEPL1, MON1A,
SFSWAP, RIN3, C8orf82, ZNF625, POLR2M, RMI1, ZNF638, STMN1, ARID3A, PTPN6, RBM39, FANCM, HSPB6, INAFM1, ODF2, CLEC2D, PPP1CA, LSM11, EMC9, TEPSIN, ZNF138, SLC11A2, MYL6, GTF3C4, PNCK,
RAP1A, NRBP1, TEAD3, SLC2A6, UCN2, RPUSD2, IL13RA1, EPB41L5, CYB5R2, CISD3, FMO5, ZNF668, COMMD4, RACGAP1, POLR2J, BICD2, NIBAN1, WDR91, MLLT10, BEAN1, ZNF75A, PRXL2A, HROB, PDP2, KRT19,
PPP2R5D, STAU1, OIP5, OLFM1, HOXA13, KIF2C, CCNQ, RBMS1, PLEKHB1, TBCEL, PRRG4, MYO10, CCDC25, TOM1, IMMP2L, UBN2, ATP1A1, POM121L2, BACE2, PDCD7, TRAJ7, GALNT2, RAG2, SRP54, C3orf52,
C1orf50, RHCE, TRMT44, TRPM3, ZNF468, MAN2A1, DOCK7, POPDC3, XPO5, TRBJ2-2, KLF15, IL4R, PCOLCE2, SGK3, SLC75A1, LST1, POMK, CBX2, TBL3, PPP4R3A, ZNF488, MTMR12, OSER1, MCU, GRIA4,
C14orf93, PPM1A, RIC1, MADCAM1, SP3, FAAP100, CARD14, ESYT1, AMIGO2, ZFHX4, KCTD16, COG8, HNRNPH3, ALDH2, MON1B, PRELID3B, CARMIL2, ZNF30, NXPE3, TMEM116, SNX29, KLHL21, MTX1, IQGAP2, CDA,
RDH14, ZMAT2, SLC33A1, MDH1, SLC16A9, PPP2R5C, QRICH1, HMBS, THOC3, CCNA2, GCLM, PPP1R15B, CTSB, ZNF155, API5, HCRTR1, CLUL1, IDS, OLFM3, TTPAL, ZNF44, SLC25A28, PSMD7, HPS6, DDA1,
PRSS45P, TTI1, MYLIP, SHTN1, MAP3K4, PTCH1, UBALD1, DELE1, ZBED3, RSL24D1, CCDC91, THUMPD2, MAZ, SOX13, SFN, SEPTIN7, FHIP1A, MAP2K4, KCTD9, MAP2K1, AP4B1, TASOR2, ZNF254, TNFRSF11B, SLC3A2,
CCN2, HAS3, GRIN2C, CAMP, ABHD14A, MZT1, ZNF823, POLRMT, SPDYA, BYSL, NDUFS7, GH1, RTN4, PSME3, AR, TMC8, HMGXB3, CMBL, IMP4, TBX10, NR4A2, SDR42E1, FBXO16, PVRIG, RPL36A,
HDHD3, IFT25, FRAT1, ARHGEF10, HS3ST1, KCNS3, ANKRD13C, FBXW4, VCPIP1, GSTM3, CYP1B1, ZFP64, TRABD2B, ALDH4A1, PCDH9, ITGB8, NRGN, SYNJ2BP, TVP23B, PCSK6, EPHA3, VEPH1, PPP1R12B, NUDCD1, CCDC174,
ADNP2, GGA2, MTMR4, ZNF233, WDFY3, GRAMD2A, TFPI2, SAMM50, MYSM1, ZDHHC12, PPP1R10, ATOX1, OTUB1, CINP, IL5RA, KIF20A, COX14, DCLRE1A, RAB3A, ZFC3H1, SH3BP4, STX16, GNL1, AK9, SEMA3D,
GOLIM4, SYCP2, MICALL1, PARD3, HIPK1, ZNF829, CDK19, LTBP2, FAM168B, MRPS18B, SPAG9, ITPRIP, PPIH, ZNF267, ORMDL1, TRBV7-3, UBFD1, TMEM187, DCUN1D2, KRTDAP, EHBP1L1, NSMCE4A, METRNL, SLC35D1, PTPN11,
NKX3-2, OSCP1, TACC3, PLBD2, AKAP8L, ENTPD3, SLC7A1, ARHGEF18, TARS2, TRMT10A, YPEL4, LRRC36, PITPNC1, HDAC9, ATG4D, NPAS1, NME4, GREB1, CYB561A3, RGS17, CCDC43, DEF8, C4orf46, NEK10, ANKAR,
GMEB2, HNRNPC, SERPINB1, GRIPAP1, ZNF213, SEH1L, PDGFB, MAB21L3, SNX15, SYNJ2BP-COX16, TMEM203, PHF14, SLC12A2, SLC16A10, CHCHD4, ZNF239, PURA, PHYH, PRSS51, SPTBN4, PGBD5, SLC25A27, PPM1J, SEC63, PHF12,
GPALPP1, PSMG3, HES7, NSD2, METTL9, GARRE1, GON4L, EIF3E, RHNO1, FIG4, ARL4D, TXNRD2, JDP2, REST, ZNF35, SUPT4H1, PSEN1, SLF1, BRMS1L, IP6K1, CD8A, MORF4L2, ZNF66, SHLD3, SLC2A8,
SUCLG1, SLCO5A1, DNASE2, TMEM106A, KIF9, TIMP3, RAB3IP, IFI27, SORD, PSMB7, FAM177A1, TCP11, SCN1B, ZBTB39, CARD19, CDCP1, HOOK3, MBLAC2, ITPR3, ANKRD13A, KANK3, STAT5B, NUDT1, RAMP1, KRTCAP2,
LAMA2, MCTS1, RIOX2, POU2F1, RTKN2, WIZ, HACL1, TRIM65, FHOD1, RBSN, CPEB3, TTLL11, ZGPAT, KRT8, HMCN1, ADARB1, BET1L, SLC35B2, PPP1R7, WASF2, DDX11, SLTM, RCOR3, PRPF6, CACNA2D4,
COG7, ETNK2, ALKBH2, RING1, HSPA14, SESTD1, CDKN2C, ITGB3BP, PFKFB4, VTA1, YTHDF2, EML6, TMEM38B, HMGB3, NR3C1, FZD3, KCTD18, NDST1, NSG2, HSD17B6, SMAP1, GATB, STT3A, RPAP1, ADGRF5,
LUZP1, LRP11, CSKMT, GDF5, UAP1L1, RNF32, DUSP16, IL20RA, RFNG, NDEL1, DDX60L, SOS1, POT1, NUDT2, HSD17B8, SRSF7, INPP5A, GJB3, MAPKBP1, PSMD14, CIDEB, LMO1, SRC, USP13, ARL6,
ZNF761, OSR1, RRP36, EPHA4, KCTD14, MORN1, PARD3B, CLK3, ACTR5, TDRD12, E2F2, PIK3IP1, TENT2, DHPS, MMP19, AP1G1, PRRC2C, ZNF284, COMMD8, TYW3, PEX19, PTEN, KDM4A, OAZ2, PDLIM7,
ANAPC11, TMEM170B, CUX1, COX15, NCOA1, SAFB, BARD1, PPP1R3B, TMEM171, SEC16A, MOB3A, ADAT1, ACP6, TM9SF1, CACNG7, AQP7, DNAJB4, NDUFB6, RAPGEF2, CBLL1, SDR16C5, FNDC4, DDX27, SEMA6B, HNRNPUL2-BSCL2,
RGS7BP, ALG9, SLK, PPP1R21, CLDN2, MEX3B, TDRD3, FOCAD, BICC1, SLC35G2, SRRM3, RAB1B, TM2D2, INKA2, RNF13, TSKU, NLE1, PKP4, USP1, GTPBP10, CAPN5, C19orf47, RPL37, AEN, ZNF283,
GNG5, RPL23A, TCTN3, IGFLR1, ZNF683, TBC1D22A, HNRNPD, UQCR10, AQP6, BRK1, DDR1, SYNC, ANXA6, ANK2, XIAP, DDX21, TTC39A, B4GALT7, MAT2A, NUP58, CTNS, ASXL2, CDK3, TBCB, C1orf35,
MBOAT2, RPS27L, RGS16, PRR11, RAD50, PLEKHH3, PDS5B, PIGC, ZNF512B, ECI1, ATPAF2, TMCC2, HTR7, CDKN2AIP, CAAP1, AFF3, COPS2, FBXL4, FAM110B, TOPORS, B3GNT7, XPR1, PAPOLA, ZC3H18, CPPED1,
SDCBP2, FOXP2, CAPG, LLGL1, MTNAP1, TMEM269, ZNF503, HAUS7, ARL2BP, SLC5A3, MRPL17, KRT16, PLGRKT, COMMD1, GABRB1, RNF145, IZUMO4, PDGFD, STAG3, TRIM69, SLC35G1, PPIL3, ANXA4, CCHCR1, PSD3,
FOSL2, APOLD1, WRAP53, PTP4A3, ODR4, MRPS14, LRBA, SNUPN, CHIT1, CDKN1B, BCKDHA, MED10, SESN1, PRRT1, AMZ2, ST6GALNAC6, NFATC3, CYP27B1, TRPV2, ANKRD44, CCZ1, ZNF799, MRPL3, BRD4, BGLAP,
FUNDC1, AIFM2, EPM2A, MALT1, KCNN2, BBS12, RLIM, FOXQ1, DLL3, MFAP1, PAX4, CYC1, SHARPIN, TTC24, SPMAP2L, DDHD2, ASCC1, BEST3, CYP27A1, RRAGD, ZNF584, ABRACL, ANKRD24, B4GALT2, LDLR,
KIAA0753, PRSS27, RAB5C, PLA2G6, SLC26A2, RILP, LGALS12, SLC25A37, ZNF365, CNST, PRSS56, GGT5, UBAP1, DCK, CRLS1, NFE2, SKP2, CDK1, IDH2, ARHGEF6, CTSH, SHC4, POFUT1, CEBPB, SPRED2,
PAPLN, GOSR2, PPP1R3G, NDUFA12, CCDC40, IDH3G, GGCT, TMEM68, ARHGAP23, ZNF302, LIMD2, CATSPER1, MDK, TSPAN9, ZNF785, MGAT4A, CABCOCO1, NR4A3, ZNF514, ZFPM2, USP7, ZNF354C, SLC37A1, MT2A, INO80B,
IGLV11-55, RPN2, PCSK9, CFAP52, AAAS, PCDHGC3, CITED1, PHOSPHO1, DDX31, AQR, CCDC85A, NBPF26, DMXL2, CCDC77, POLR2K, CPVL, MSRB1, SUMF1, INTS9, ARSK, SLC25A32, SLC38A7, HYLS1, TEAD2, PDCL3,
ZNF579, GALNT11, ZNF84, ERAP1, PIN4, PGBD1, GGA3, CASC3, USP46, MPC1, TBCA, FAAP24, CATSPERG, DLX4, MRPL39, ANTXR1, TOGARAM1, EXPH5, BBS7, PRCD, TBC1D20, HMGXB4, ALG10B, HDDC2, FXYD7,
CTU1, SIDT1, SYT7, ZNF326, SLC12A6, ANO10, PCDHGB7, TRABD, MORC3, MTMR3, ZXDC, ANKRD6, ZNF321P, UNC5C, RAB27B, C4orf36, HSD3B7, TSPAN10, ENO2, NEIL2, SLC9A1, PCP4, WTAP, PRKCH, HAX1,
ZNF628, SPAG16, ITM2C, CAPNS1, PRKCD, RAET1G, FAM131C, PRSS50, HDGFL2, LBHD1, ORC3, RCL1, PDK2, WDR90, TMEM69, PRIM1, PDS5A, SH2B1, NFE2L2, YOD1, LMAN2, ACOT1, TUBB3, NKX2-1, ARL4C,
ABHD5, PLSCR3, LRRFIP2, PPP1R9A, FGF5, SOD1, IFT70B, ADGRL1, LACTB2, SMAD9, MED12L, MRPL49, HYDIN, MYORG, SRRM2, ZFYVE9, EPS15, NCALD, ZBTB10, TXNDC9, DISC1, DUSP18, PIDD1, ARAP2, MYO19,
PTPN21, RPS19BP1, DTX3L, EFEMP2, SERINC3, SUGT1, IFT88, PLXND1, BST2, PTHLH, SORBS2, RPL7L1, SCO1, PIGB, DDT, SNX17, LMBR1L, CEP15, SAT1, RASEF, PSEN2, CALCA, BCL3, DUSP11, NAP1L1,
ZFAT, NIFK, GAPVD1, HS2ST1, CAPZA2, DDX24, ERICH1, FOXP4, RSPRY1, DLGAP3, PRTFDC1, RFT1, UBXN2A, ZFYVE26, ATAD3A, RETREG3, TRAF7, TAF1C, NBPF15, INPP5F, GSK3B, TMEM243, RNF111, CLN6, TMTC2,
FURIN, SYNPO2L, PTK2, CCDC30, PTPN14, MFSD2A, ZC3H7B, TULP4, TMPPE, EPM2AIP1, MAN2A2, CEMIP2, PRR36, SMIM10L2A, ZDHHC17, HNRNPAB, ANKRD35, DDX19B, CAPS, ZNF672, CATIP, TRIM40, ENDOV, FAM167A, SENP1,
BBS2, ABCD1, GREM2, SORCS1, MTMR11, SMKR1, IRF1, BABAM1, IL1R1, FZD8, MRPS11, CTDSP1, CDK18, ARMC6, IKBKB, LAMTOR2, RHOV, FHIT, MYH9, PPM1H, MAGT1, NDUFB5, SLC35A2, RNASEK-C17orf49, RPS12,
CENPU, TPRN, EHF, PCNT, ZDHHC13, NAA35, ZDHHC24, GJC3, ARNT, MCPH1, PEBP4, ZNF423, MPC2, NSUN2, HACL2, SPTSSB, CSTF2, PCSK1, LRCH1, DEK, DNAJC1, ZNF441, C5AR1, ATP7A, FAM204A,
DDIT4, MANEAL, NELFCD, FERMT2, SCRN2, ZNF586, SRSF11, LIG4, SRCIN1, SSBP1, VPS35L, POLI, CGN, FZR1, DTYMK, LAMB2, MTBP, BIN3, STK32A, C21orf91, PSMB1, GCA, CHST14, STX12, SELENOM,
THAP8, EXOC5, NUMB, CDC42SE1, BAG2, PRKAG2, SART3, TOMM70, DUSP4, DNAJC16, CDV3, HNRNPM, WSB1, PELP1, MAF, TANK, EEF1E1-BLOC1S5, ZNF430, HNRNPK, ZNF274, MAP1A, CCDC107, RRAGC, ZNF141, DDX47,
ZBTB35, U2AF2, PRPF40A, LYSMD4, GSN, THOP1, STX4, DPM3, MYO18A, GRIN2A, LMBRD1, SMC2, CEP72, FGF10, ALDH3B1, ITGA6, NKAIN1, CNNM2, CEP128, DEPDC1B, ZBTB38, ACTG1, KRT36, CENPN, CEP76,
TTC6, MED23, ASAP3, POLE3, HRK, FADS2, DNAH11, TSSK3, GLIS3, TMEM14C, PDLIM4, RRM2, AMPD2, GLS, MECOM, ATP6V1A, BLMH, LMO4, DBNL, AIFM1, BTK, DGAT1, ARHGDIA, BTF3L4, FAXDC2,
ATP6V0E1, LPGAT1, FBXL15, COA3, MAP7D3, GAB2, HECW2, TAFAZZIN, PTRHD1, RPS15, OCC1, XRCC3, TRAPPC3, CCDC13, CNOT10, PNP, TMEM234, RAB6A, CCDC90B, ACAD9, PIEZO1, ARNT2, TMEM167A, PPFIA3, APBB2,
C12orf57, KMT5A, DCAF6, ARID5B, ADAMTS7, COL1A1, ANGEL2, ZNF256, PLK4, ZNF703, CXXC1, RNF216, NUDT4, PTPRS, C19orf25, KPNB1, VCL, TRBJ2-2P, SEC14L1, HPS4, CCDC167, DEPP1, APOL3, FAM178B, OLFML2A,
PDGFA, DLG5, DBNDD2, NRL, PALM2AKAP2, SOX7, GPT2, CNKSR3, ZNF93, ATP5PO, FHL2, FDXACB1, ZBTB7C, PRPF38B, STAT3, ZNF77, CAMSAP1, IGSF11, NOTCH3, TTBK2, SEC22A, RPF1, PSTPIP2, DAPK1, ZFAND6,
CPSF2, DRC12, YAE1, NSG1, NRP2, CALHM2, ZBED8L, ARHGAP12, TSNAXIP1, MRNIP, TMCO1, ZRANB3, ADGRG6, NEURL1B, AMPD3, CCDC59, KLF13, AQP4, TMEM242, FRMD4B, PSMA1, H6PD, PBRM1, PIK3R1, FOLH1,
PLA2G15, H2BC17, TGFB3, ATP6V1B2, FAM187A, TRIM33, HES2, CCDC112, EWSR1, GABARAPL1, CA8, HEXD, UBE2O, ARHGAP33, MUTYH, PLCB1, PALLD, LRRC43, BIN1, BMPR2, USP22, PRPF40B, TEX14, SAG, PLEKHM1,
DHCR7, SACK1C, BIVM, TSNAX-DISC1, ALDOC, SLC43A1, FNBP4, GAS2L3, CACNA1C, BLTP3B, SLC39A1, HSPA5, SPATA31G1, ZNF329, SPDYC, SECISBP2, GPR137B, HNRNPUL2, KIAA0319, TRIB1, DENND6B, CNOT12, INTS2, QTGAL, SAP18,
OLFM2, RBM6, REV3L, IDE, NPIPB2, KYAT3, NDUFV1, MTLN, SNX6, GINS4, BTG4, AKR1B1, CCDC146, CRISPLD2, FCRL1, UQCC4, TONSL, NCAPH2, SVIL, PJVK, RNPEP, GUSB, IL18R1, MCM8, CAPN1,
AAK1, TMBIM6, KBTBD6, ZEB1, PSD, HSD11B1L, CBFB, ASPH, CDK20, BTG2, IGF1R, RNF166, TRIOBP, TIGD6, NOS1AP, ICA1L, ELOB, PAK1IP1, TIMP1, LIN52, CEP170, EXOC6, TSPYL5, PDE4C, NEMP2,
TTC22, KCNAB2, NTRK1, PRKCA, ROBO2, LSM12, PRKD2, IGFN1, DENND4C, FERMT1, TBC1D24, DPCD, ZNF92, GNPAT, SESN3, METTL8, IKZF5, TMUB2, ZNHIT2, LONRF1, PGRMC1, H2BC12, TMEM62, TSLIG1, RAD54B,
GBP3, STC1, NEIL3, ZSCAN18, KCNK7, RPS13, SMARCAD1, ZNF701, ITGAX, ATRX, TIMM50, OAS2, KIAA0319L, CIZ1, ZNF880, HS3ST3B1, SRXN1, RNF43, CBX1, USP38, TFCP2, SLC35H1, TSFM, ADIPOR1, USP14,
MRPS25, RORC, TNFRSF1A, TIAL1, LRFN4, ADGRE5, GCNT1, FLNA, TBC1D7, EBF4, CHD8, FKBP10, PEX11G, DOK7, BLM, RHBDD1, BBLN, MRTO4, CDHR3, WHR1, MFN1, HSPD1, MTMR10, NIPA1, AIP,
ANAPC7, ADISSP, ESPL1, ORC5, GMPPB, FOXJ3, INPP5E, TMEM14A, C1S, DCPH1, GARNL3, CDC34, SEPTIN10, RELA, ARMCX2, TSEN34, RAP1GAP, EREG, GTPBP3, PLEKHM2, CTDSPL2, MTHFSD, TMEM185B, PPAT, CHORDC1,
MDM2, ARFGAP2, SPOP, ATP2B1, TCP11L2, GLOD4, RECQL, ZNF546, GOLT1B, HMGN2, ITGA3, NDUFB10, TSPAN5, DPP4, APTX, ANKS1A, ZNRF2, SNRPA, ASNS, PAXIP1, MED25, PCMTD2, TRAF3IP2, SYMPK, MICOS10,
TSEN54, SYT1, ABITRAM, IMPA2, CDNF, CRY2, ZNF511-PRAP1, PAIP2B, CCDC177, DENND6A, CTDSP2, FAM110A, MTHFD1, ARHGEF26, ZNF544, RBM14, GPATCH2L, LAPTM4B, DIS3, CCDC159, CAP2, ACY1, ZNF875, AFDN, PARP3,
GNA14, SLC25A40, LASP1, ALKBH3, ZNF564, NUDT22, PXN, SRGAP2B, LONP1, FCHO2, FAM182B, TRIB3, NXN, SLC22A11, PLAT, EMG1, DHX9, ALDH18A1, GNMT, ZNF142, PLEKHA4, EVC, KLC3, HNRNPH1, CWC22,
WASF1, CLDN5, WSCD1, HEXB, CHCHD7, CDADC1, ARPC5, PEX16, DNAAF1, NAA15, DNAAF10, COX10, LENG8, GALNT4, STK26, OSGIN2, RPL22, MED26, SAPCD1, CMC1, PHF24, HSCB, CDH15, PRKAA2, PLD6,
VWA3B, MARK3, ARPIN, CUEDC1, EBPL, ACVR1C, TUBB4B, XPO6, SP9, CCNJ, CST9, SCAF1, UTP25, TENT4B, GLI1, COPB1, QSOX2, ANKRD20A4P, VAMP1, INKA1, CDC27, PDZD11, SLC25A13, PLP1, CCNK,
RBP7, ZNF517, ZNF3, MSANTD2, NUP88, CDH26, LRRN2, COL19A1, RGS5, POMGNT2, ZNF788P, PPP6R1, FGGY, PA2G4, CHST15, SACK1E, BRAT1, TAS2R14, PLEKHA1, ZFPL1, FYRD1, CAPS2, QPCT, STIP1, KCNG3,
CDK4, PGPEP1, LRCH3, HOXD1, HTATSF1, TNK2, TTLL12, TUBGCP6, MAML3, UBR7, FAM3D, RHBDD3, RAB12, MRPS22, ATP9B, POLR3K, SMARCD1, ARHGAP17, IFNAR2, SAMD4A, ZNF551, PSMG4, NEDD4L, UHRF2, ABHD11,
NICN1, LEO1, EXTL3, SPATA20, PCMTD1, HDAC6, SDF2L1, MAGED1, ZNF286B, TAF15, S100A11, CCDC6, ADPGK, MFF, OLFML3, PPM1B, ANKRD63, FSTL5, PGM2, AGBL5, TSN, NDUFA2, C2CD2L, ERH, PRKAR2A,
TMX2, ALG14, BLOC1S6, AZI2, DNM2, NT5DC1, INTS7, CD22, DGCR8, VIM, ADGRA3, VWC2L, POLD2, ASB13, MXRA7, XKR9, B9D1, RPAP3, MSH6, RUFY4, RPGRIP1L, SNF8, CASTOR3P, NPM3, NDC80,
KLF11, TASP1, FXYD6, DLGAP5, CROT, RNF146, PDCD5, NIT2, FILIP1L, RBL1, ELOC, ASH2L, ZNF689, CNTNAP1, FOXN4, CLCNKB, ZBTB7B, KARS1, IQCN, TTC34, SHMT2, PSMF1, TIGD2, HARS1, AP3B1,
PITPNM3, CERKL, GPSM1, SCOC, STAB1, UBE2L6, CFAP184, WNT2B, BOK, GLMN, NFYA, PSRC1, GDAP1L1, LRRC8E, GAPDH, KLC2, FGFR1OP2, MRPS27, PARP2, PPP1R3C, CCDC93, RAB5A, CCDC134, TNFRSF10D, SLC17A5,
ZNF33A, B4GALT1, FUS, FSTL3, SLC38A10, ZSCAN26, STEEP1, CNOT3, PNMA8A, VMA22, WEE1, PLEK2, EPS8L1, GMFB, GMIP, POP5, HBS1L, PHF8, HDAC4, DNAAF9, CAMK1G, SLX9, PUSL1, MSTO1, ZNF146,
CCDC183, CPAMD8, MRPL33, SFT2D2, SPR, PCLAF, NDOR1, MZT2B, STK11IP, SLC27A1, SLC18B1, TTC1, TAOK3, BORA, THAP5, HNRNPA0, STRADA, SEC14L5, DDX1, CCDC88B, ENHO, STMND1, UBAP2L, TADA1, UIMC1,
ZNF598, ZNF550, FLYWCH2, HSD17B12, CGB7, IMP3, SCAPER, C21orf58, CREB1, MAP3K7CL, TIPE3, TFAP2E, PTK2B, TMEM41B, SQLE, PNPLA6, CEP83, UNC5CL, FOXC1, ACLY, TAOK1, PPFIBP2, DNMBP, CYB561D1, KCNH3,
RANBP3, TCEANC2, FAAP20, NUP85, ASAP1, SRR, ABCC8, TNKS, ENOPH1, TTLL5, DYNLT4, SEMA7A, PPIL1, GPR135, MRPL32, CSTPP1, ASTE1, CBFA2T3, FASTKD2, RHOBTB1, MSMO1, FAM53C, DIS3L, RAB11FIP2, DUSP8,
POFUT4, SLC25A47, DLG2, KRTAP4-6, S100A9, SMIM36, PLD1, WASL, SUPT6H, RELT, AAMP, PTGR2, PSMG2, DNAJC30, ATAD5, KLHL26, TIMMDC1, MXD4, WASHC3, MYCBPAP, STON1, PODXL, RHOQ, IFT80, TGIF2,
UBA1, LRRK1, PGAP6, SLC38A1, GALM, CACNB3, RNF212, IRAK3, COL4A2, FNTB, CASP3, PDE7B, UPK3A, CELF1, CYP2J2, IMPDH1, SLC25A17, RPGR, NSUN6, RNASEH2B, UBAC1, CASTOR2, ACADVL, DDX19A, HAS2,
ESAM, TIMM23B, NAV2, MPDZ, SETMAR, ZBED8, PPP6C, TMEM39B, APP, ITGB4, ACHE, GNGT2, DYRK1B, TMEM92, XRCC5, ICAM1, ZFAND5, RAD52, ALOXE3, ZNF737, RNF6, PCNX1, NPTX1, FRG1, LAMTOR4,
SORBS1, GPCPD1, PPP1R36, LIMK1, LZTS3, SPMIP4, WRN, UBLCP1, CPSF7, ATP2A1, CAPN14, DUSP19, F2RL2, SAP30BP, RPTOR, ENTPD7, LSM5, NOXA1, PDLIM5, KCNQ1, FAM219B, PWP1, LMO7, KCTD12, CPSF6,
PCDH1, PAXBP1, PATL1, PSMD3, RAB17, NUP35, CHST12, TRIM32, C11orf68, KNSTRN, TBC1D8, DPP9, IGLV2-14, TDP2, ELMO2, PHLDB3, RABGAP1L, EML4, PPME1, FBXL6, MAGEF1, GALNT14, BTG3, MARCKS, STARD3,
SGTA, INCENP, WARS2, EXOSC5, VPS37C, ZNF706, TRIM29, ZNF554, CCT3, RPL22L1, SLC37A3, PTH1R, CCNDBP1, FAM114A2, BRD8, CRELD2, TUT7, PYCARD, IARS2, FAM228B, NISCH, TOB2, CAMTA2, TFAP4, WDR13,
ZBTB16, LCA5L, HBEGF, OLFML2B, HID1, PLTP, CSF2, PLEKHG4B, GPR158, DLK2, RARRES1, MRM2, CENPX, SLC22A3, RABL3, ISLR2, BUB3, WRNIP1, SUN1, OTUD7B, POFUT3, MAN1A1, GRIN3B, RCC2, CCNB2,
ETFBKMT, APLP2, RNF31, FAM174C, KRTAP4-8, NOS3, CD300LG, LZTFL1, ASAH2B, LAMB3, PEF1, POLH, ABHD8, PTCH2, TUBA4A, KDM4C, CCN5, MARK2, ITGB2, POLR2E, C8orf58, ANKDD1A, ACTL6A, TRAF5, GEMIN7,
USP28, ENGASE, YTHDF3, ATAD3B, DENND3, ZNF205, SCGB1C2, NINJ1, PRR4, ILKAP, TGFBR3, MFRP, DUS4L, FNDC5, PLAAT4, MYL12B, PBXIP1, NR1H3, POMT1, CSTF2T, NKPD1, TNFRSF12A, SPRY4, ADI1, DNAJC6,
PPP1R3D, B3GNT2, MLEC, MORC4, DERPC, ZNF410, SLC5A6, SYTL4, SHISA2, GRK5, TAF1D, TMEM268, GTF2A1, WDR37, ZNF764, NKAIN4, APBA3, ASAH1, ARL2, YIF1B, SZT2, CCDC127, ARL6IP1, NUDT14, RAB3GAP2,
ITK, MICOS13, BCS1L, WDR93, MCMBP, URI1, YPEL3, LARP4, RP1, CCDC39, STXBP5, PHC1, CELF2, NUP42, DDN, ARHGEF3, POMT2, UBE4A, ELOA, SPINT1, DGLUCY, EML3, NOTCH2NLA, NOC4L, NKAPD1,
NIP7, TMEM216, FBLIM1, SLC16A5, MTF2, CHIC1, DDRGK1, RBM24, GRHPR, SNX11, TTC7A, PILRA, CYGB, PRKAB1, CDH4, ZNF391, FAM171A2, FAM114A1, CD68, CCL27, CST2, MAP3K8, SANBR, EYA4, ATOSA,
SLC1A4, PEMT, KIFC3, CCDC186, IL21R, ZNF14, MCRS1, PCDH18, TRGV2, FBXO11, PCSK7, AGK, CASD1, OXTR, SLC25A11, ATP1B1, MLKL, R3HDM2, NIPBL, LTA4H, FRY, SSU72, MYL12A, SLC41A1, HTT,
KRIT1, ZSCAN30, ABHD14B, CTH, POC1B, ESRRB, GSAP, CDC23, ZNF567, SLC7A5, PDK4, MBP, STING1, NFATC2, ZFP36, SOAT1, CORO1A, CISD1, ARL17A, PPP2CB, CTNND2, LRP2BP, DEXI, NQO1, P2RX5,
SPMIP6, NEXN, ZNF24, BEGAIN, AP1M1, C18orf32, LRRC75A, AGBL3, DARS1, SNAP47, STRN, SLC25A51, STX5, ARHGAP10, ITGA7, DPH6, SPAAR, CDC50A, DUSP26, ARV1, SPNS3, OGDHL, RPAP2, PEX10, CASP7,
STIM2, ARHGEF19, RND2, WDR81, SBNO2, EEF2K, NOMO1, TNFSF12, ZNF510, CHMP7, UBQLN1, RBM42, SFTPB, ATF1, HEATR1, SELENON, OTUD6B, ACAT1, HYCC1, ETS1, BMP4, TTK, FANCG, ECHDC2, UBE2D4,
EIF2A, FAM149B1, CTBP2, NR1H2, ZSCAN20, PTPRK, MILR1, ILDR2, ZC3H3, NOP16, SETD1A, DAZAP2, IRF3, INIP, ZNF385C, PINLYP, VARS1, C6orf132, CP, RWDD2A, EXOSC2, KIF6, KIAA1328, TMEM151B, TZMP1
